Organism: Mus musculus
Source: MSigDB 2026.2.Mm, Mammalian Phenotype Ontology

Members (14):
- Ank1 (ankyrin 1, erythroid)
- Capn3 (calpain 3)
- Cav3 (caveolin 3)
- Chkb (choline kinase beta)
- Col12a1 (collagen, type XII, alpha 1)
- Col13a1 (collagen, type XIII, alpha 1)
- Dmd (dystrophin, muscular dystrophy)
- Dysf (dysferlin)
- Lama2 (laminin, alpha 2)
- Obscn (obscurin, cytoskeletal calmodulin and titin-interacting RhoGEF)
- Ptcd2 (pentatricopeptide repeat domain 2)
- Sgca (sarcoglycan, alpha (dystrophin-associated glycoprotein))
- Sgcb (sarcoglycan, beta (dystrophin-associated glycoprotein))
- Synm (synemin, intermediate filament protein)

Gene set: MP_ABNORMAL_SARCOLEMMA_MORPHOLOGY
any structural anomaly in the plasma membrane of a muscle fiber that is capable of conducting electrical impulses
Exact source: MP:0004121
